protein/peptide modification: increased duration (phleomycin)
Saccharomyces cerevisiae S288C, Saccharomyces Genome Database phenotype annotations

Parent terms: is a protein/peptide modification: increased duration

Genes whose perturbation gives this phenotype (1):
- GLC7 (type 1 serine/threonine-protein phosphatase catalytic subunit GLC7): unspecified, classical genetics, nocodazole-arrested G2 phase cells, increased duration of Lcd1p phosphorylation PMID:19884341; unspecified, classical genetics, nocodazole-arrested G2 phase cells, increased duration of Mre11p phosphorylation PMID:19884341; unspecified, classical genetics, nocodazole-arrested G2 phase cells, increased duration of Rad9p phosphorylation PMID:19884341
